# cic (capicua)

Organism: Drosophila melanogaster
Source: TransmiR v3, ChIP-seq

Level 1: binding at a predicted promoter (12):
- dme-bantam
- dme-mir-4949
- dme-mir-4951
- dme-mir-2b-1
- dme-mir-2282
- dme-mir-2a-2
- dme-mir-4962
- dme-mir-4956
- dme-mir-2b-2
- dme-mir-2a-1
- dme-mir-1013
- dme-mir-10404
